Transcription factor: ATOH8 (atonal bHLH transcription factor 8)
Species: Homo sapiens
Database: ChEA3 tissue library, breast
Content: genes co-expressed with the factor in samples of this tissue

Co-expressed genes (300):
PDE2A EBF1 CD300LG BTNL9 SCN4A TEK GJA4 LDB2 SIK2 CFD GDF10 ZNF366 GPIHBP1 TBX15 EHD2 GGT5 SEMA3G JCAD PTPRB GPRASP1 DIPK2B HSPB2-C11orf52 KANK2 CD34 CDH5
HSPA12B TIE1 GCNT1P2 EPAS1 ROBO4 EBF2 CD36 CLDN5 ITIH5 GPX3 SEC16B NPR1 AQP7P5 GSN IGHV3-79 URAD APOLD1 CNRIP1 CLEC14A S1PR1 PLPP1 ITSN1 PEX12P1 KIF17 PCOLCE2
KLF9 CLEC3B ADAMTS5 GIMAP8 ACSM5P1 HSPB6 LPL CLDN25 ATP1A2 EBF3 ARHGEF15 ACACB CH507-216K13.1 ZBTB47 MRPS21P8 VWF AC004006.2 ADGRL4 MEOX2 TCN2 RAMP2 AQP7 RP11-46I8.4 CYGB RP11-6K23.1
RPL7P31 PHF7 BDH2P1 OR1Q1 ERICH4 KANK3 GPAM AC093106.4 SLC29A1 LIFR IGHV3-76 AC068287.1 RP1-232L24.5 GALNT15 RP11-552J9.11 KRTAP9-4 RPS26P56 KCND3 IGKV2-19 MTND4P3 SFTPA3P IGKV3OR2-5 SIGLEC26P OR6C74 RP11-165D20.1
AQP7P1 RP11-564H18.1 AC079112.1 PIGQP1 RP11-18M17.1 VN1R70P RP11-769N21.2 OR9I1 GS1-542M4.3 KRTAP5-3 IGKV2-38 SLIT3 COX6CP11 KRTAP9-9 ADH1B CTD-2028E8.1 COX6CP3 ISLR2 RP11-407A16.1 KRTAP4-4 CTD-2194F4.2 MROH2B PPP3R2 ZNF788P AC010975.2
KRT8P50 TBC1D21 MYBPC2 BP-2168N6.1 CDRT15P14 ARHGAP25 RP4-614C10.5 MAGEB6B TAS2R16 AC087762.1 OR4F28P OR10R1P RP11-583F24.4 IGLVIV-53 RP1-192P9.1 RP11-178C3.7 CT47B1 UQCRHP4 CTD-2319I12.9 AC000078.5 OR5T1 CTB-179I1.3 RASL11A SLC19A3 AC016894.1
OR5BB1P GLDCP1 RP11-305E17.4 RP11-215C7.3 SVEP1 APOL3 RP4-666O22.3 RP11-541M12.3 OR4L1 GAPDHS RP11-38O23.7 VN1R67P RP1-154J13.2 HADHAP1 RP1-20N18.4 LAPTM4BP1 RP11-464I4.1 OR1B1 PPP1R10P1 DPT GLB1L2 PPIAL4E MTND4P10 GIMAP6 AOC3
OR52I2 PLAC9 RP11-10F11.4 PPP2R2DP1 KNOP1P3 RP11-814M22.2 APOBEC1 NPBWR1 SCN4B AF213884.1 PLSCR4 DEFB118 FAM47B TAAR3P NMNAT1P5 HNRNPFP1 RP11-492O8.1 QTRT1 XCL2 RP13-147D17.1 FAM90A23 ART2BP TAS2R9 C1QTNF1 SOX1
OR1L1 KRT125P PA2G4P1 CIDEC PKMP4 RASIP1 OR1L3 PDK4 PIK3R6 IGKV2-18 CTD-2616J11.15 GRAMD4P4 RP11-583F24.3 RP13-88F20.1 OR10G6 ABHD17AP6 RP11-498E11.2 TMEM204 AJAP1 UBE2NP1 MSRB1P1 LILRB5 CTD-2522B17.8 PRMT7 RP11-28O3.1
SCARA5 RPS3AP3 TRAV3 OTX2 MTND5P8 CCDC69 H2AC11 PES1P2 RP11-344N17.15 RP11-552J9.1 KRT18P54 TRIM80P OVOL2 ALPI ACVRL1 RP11-375N15.1 RP5-967N21.2 RP11-527L4.9 KRT18P58 OR2T7 WNT4 TMPPE TRIM51BP RPS3P2 DAAM2
TNS1 C16orf78 ZCCHC24 RP11-321E2.5 RP11-459O16.7 AQP7P2 LYVE1 ABCA6 JAM2 AC009474.1 NOTCH4 RAC1P5 RP11-747H12.1 NDUFB4P5 SLC25A38P1 ARHGAP31 ENPP7P12 EEF1DP6 CT47A11 PRMT8 AC007389.2 IGHV3-33-2 NKAIN1P1 PNPT1 CCL14
INGX IGKV2D-38 TNS2 RP11-147I11.1 POM121L2 EXOC5P1 RP11-384B12.3 VN1R5 KCNC1 HMGB1P18 FZD4 AQP1 ENPP2 GHC-602D8.2 FAM166AP5 AC255361.1 AFAP1L1 PCOTH C2orf69P1 RNF123 CDKN1C LINC00265-2P OR2T4 RP11-693I21.1 CNN2P7
